Organism: Arabidopsis thaliana
Source: Plant Cistrome DAP-seq (O'Malley et al. 2016)
Assay: DAP-seq on native, methylated leaf genomic DNA
Peaks: 984
Target rule: peak summit from 1,000 bp upstream to 200 bp downstream of the gene start

Genes with a peak near their start (311):
ACR3, HPR3, TEL1, AT5G40190, CSP3, CBP60G, AT4G09880, AT4G19420, AT5G54062, AT3G24840, RPA32B, ATCSLB05, SNOR105, AT1G77280, AT2G14760, PROPEP6, AT2G39650, AT1G21670, AT4G02410, AT5G11080, AT1G62333, AT4G22440, AT5G50335, AT5G64380, AT2G15340,
GAUT14, AT5G61610, AT5G59860, ICK1, AT3G22600, AT4G18580, AT1G26660, AT1G66820, AT4G03480, AGO1, EDL2, AT4G20350, AT3G62710, AT1G26490, AT5G22670, LECRKA4.3, DMP7, MEE26, AT1G79010, AT5G25820, AT2G05430, AT3G07760, AT1G53935, PFA-DSP1, AT5G39200,
SAHH2, AT2G18876, AT2G37750, AT1G66910, SYP131, CIPK18, LAF3, AT3G11060, RAC3, AT3G13674, AT3G18190, AT5G54480, ATN, AT3G22620, AT2G07687, AT2G04810, PCAP1, GLIP2, AT5G40790, AT2G17030, AT5G25080, TSA1, IGPD, GSTF6, AT3G51370,
AHG11, AT4G23500, AT3G11100, TET14, AT1G52390, AT4G23760, AT1G05150, AT2G38480, AT3G51230, AT5G43660, AT5G04690, AT2G16190, AT3G45220, AT1G66810, AT3G46720, AT3G05610, AT3G53630, AT1G48830, AT5G41110, AT5G50830, MIR859, AT1G17450, ORC5, LRB1, CNGC9,
EMB1006, ELC, AT2G04800, SIS, ERF11, AT2G32340, EXPA2, XRN4, AT4G13790, AT3G51660, AT5G64540, AT4G16765, AT2G42390, AT4G29950, AT2G21430, AT5G05985, AT2G21237, AT1G16100, AT1G16000, AT2G10970, AT4G18593, TRX-M4, AT3G01960, AT3G45050, RHD3,
AT1G23670, NRPB7, CPK31, SHA, AT3G13677, AT4G23820, AT2G01023, UPS1, RKD1, AT1G48840, AT5G05600, ARI1, AT3G44450, SLK1, AT2G42900, AT3G13190, GILP, AT2G43230, AT2G18310, GRF12, ATL5, AT2G28390, AT5G41580, PREP2, AKR4C8,
AT4G23520, AT2G01020, AT1G15850, AT5G26100, YSL6, AT1G29090, ROPGEF1, CYCD4;1, AT3G28220, CYP81K2, AT1G04171, PP2-A12, CLPB4, ELF4-L4, DEG9, AT4G15830, AT4G20250, PRP40A, AT5G28320, AT1G14260, AT2G01250, AT1G42480, AT5G26070, AT2G35290, PTAC14,
AT3G44700, MIPS1, AT1G32730, AT4G14805, WRKY62, AT1G03070, AT2G43261, AT1G26500, AT3G28216, AT4G39520, F3H, AT3G57850, ABCG32, AT4G17100, MIR774a, AT3G45040, AT2G44660, AT2G46600, AT4G25940, AT2G14846, AT1G48230, CNGC7, AT5G38610, AT1G74630, AT5G07980,
RA-5, AT5G26300, ROP1, MYB49, AT2G01021, AT2G02026, AT3G02650, AT3G22421, IMPA-2, AT5G52552, SCAR4, AT5G61040, AT5G02021, BGAL11, AT1G14270, CYP38, AT4G14746, AT3G41979, AT4G14200, AT5G65400, AT1G60070, AT4G14810, PKS2, AT3G02860, AT4G05230,
AT1G30800, AT2G17020, SDG29, AT1G76910, AT2G27570, AT2G18320, AT5G66260, AT3G26950, AT3G11070, AT1G73090, RPS28, XCT, AT5G22050, CAB1, AT4G23540, AT5G19270, AT3G16760, UF3GT, AT1G19660, AT5G45360, INT3, AAP7, AT2G21990, AT2G26790, AT5G19060,
AT5G51180, AT5G52550, AT1G73602, AT4G05220, AT3G60340, AT4G39795, UBQ9, AT4G21630, AT5G26060, AT3G02930, GL2, AT1G12244, MAP1B, GT-1, AT1G11175, AT1G34418, AT3G16750, AT2G35345, AT1G15860, AT4G15840, RLP50, PMM, KAPP, AT5G54100, AT5G64541,
ERF104, AT3G06335, AT5G05598, BZIP17, KCS18, UGE3, AT4G13220, AT3G13880, AT1G62190, AT1G78930, TTL, APT4, TTN5, AT4G39810, GRXC1, AT4G39970, AT1G34360, AT4G23840, IAA6, XT1, AT5G54560, PAP24, AT5G60310, AT2G19680, AT1G57613,
AT5G66010, DAN1, AT2G44530, KAT2, TTG2, AT2G33890, FUT12, UMAMIT45, AT2G45780, USP, AT1G54215

Regulon: MYB113 binding targets
Family: MYB
Product: myb domain protein 113
GEO sample: GSM1925422
